Anaplastic oligoastrocytoma
Homo sapiens, Enrichr library Rare Diseases AutoRIF Gene Lists

Set type: genes associated with a disease
Resource: https://amp.pharm.mssm.edu/geneshot/

Genes (106):
- ANG (angiogenin)
- APC (APC regulator of Wnt signaling pathway)
- ATRX (ATRX chromatin remodeler)
- BAX (BCL2 associated X, apoptosis regulator)
- BCL2 (BCL2 apoptosis regulator)
- BRAF (B-Raf proto-oncogene, serine/threonine kinase)
- C6 (complement C6)
- CCNB1 (cyclin B1)
- CCND1 (cyclin D1)
- CD34 (CD34 molecule)
- CD4 (CD4 molecule)
- CD44 (CD44 molecule (IN blood group))
- CD99 (CD99 molecule (Xg blood group))
- CDK4 (cyclin dependent kinase 4)
- CDKN1A (cyclin dependent kinase inhibitor 1A)
- CDKN2A (cyclin dependent kinase inhibitor 2A)
- CDKN2C (cyclin dependent kinase inhibitor 2C)
- CHI3L1 (chitinase 3 like 1)
- CIC (capicua transcriptional repressor)
- DCX (doublecortin)
- EFS (embryonal Fyn-associated substrate)
- EGF (epidermal growth factor)
- EGFR (epidermal growth factor receptor)
- ERBB2 (erb-b2 receptor tyrosine kinase 2)
- FGFR1 (fibroblast growth factor receptor 1)
- FGFR3 (fibroblast growth factor receptor 3)
- FOS (Fos proto-oncogene, AP-1 transcription factor subunit)
- FUBP1 (far upstream element binding protein 1)
- GAA (alpha glucosidase)
- GAL (galanin and GMAP prepropeptide)
- GAN (gigaxonin)
- GFAP (glial fibrillary acidic protein)
- GIP (gastric inhibitory polypeptide)
- GSTM1 (glutathione S-transferase mu 1)
- GSTP1 (glutathione S-transferase pi 1)
- GSTT1 (glutathione S-transferase theta 1)
- H3-3A (H3.3 histone A)
- HIF1A (hypoxia inducible factor 1 subunit alpha)
- HMOX1 (heme oxygenase 1)
- HP (haptoglobin)
- HRAS (HRas proto-oncogene, GTPase)
- IDE (insulin degrading enzyme)
- IDH1 (isocitrate dehydrogenase (NADP(+)) 1)
- IDH2 (isocitrate dehydrogenase (NADP(+)) 2)
- IGFBP2 (insulin like growth factor binding protein 2)
- IL13 (interleukin 13)
- INA (internexin neuronal intermediate filament protein alpha)
- KIAA1549 (KIAA1549)
- KIT (KIT proto-oncogene, receptor tyrosine kinase)
- KY (kyphoscoliosis peptidase)
- LGALS3 (galectin 3)
- MAP2 (microtubule associated protein 2)
- MBP (myelin basic protein)
- MDM2 (MDM2 proto-oncogene)
- MDM4 (MDM4 regulator of p53)
- MGMT (O-6-methylguanine-DNA methyltransferase)
- MIB1 (MIB E3 ubiquitin protein ligase 1)
- MKI67 (marker of proliferation Ki-67)
- MLH1 (mutL homolog 1)
- MMUT (methylmalonyl-CoA mutase)
- MOS (MOS proto-oncogene, serine/threonine kinase)
- MSH2 (mutS homolog 2)
- MSH6 (mutS homolog 6)
- MTOR (mechanistic target of rapamycin kinase)
- MVP (major vault protein)
- MYC (MYC proto-oncogene, bHLH transcription factor)
- NES (nestin)
- NF1 (neurofibromin 1)
- NF2 (NF2, moesin-ezrin-radixin like (MERLIN) tumor suppressor)
- NKX2-2 (NK2 homeobox 2)
- NOTCH1 (notch receptor 1)
- NOTCH2 (notch receptor 2)
- NSF (N-ethylmaleimide sensitive factor, vesicle fusing ATPase)
- OLIG1 (oligodendrocyte transcription factor 1)
- OLIG2 (oligodendrocyte transcription factor 2)
- PCNA (proliferating cell nuclear antigen)
- PDGFB (platelet derived growth factor subunit B)
- PDGFRA (platelet derived growth factor receptor alpha)
- PIK3CA (phosphatidylinositol-4,5-bisphosphate 3-kinase catalytic subunit alpha)
- PMS2 (PMS1 homolog 2, mismatch repair system component)
- POLE (DNA polymerase epsilon, catalytic subunit)
- PROM1 (prominin 1)
- PTEN (phosphatase and tensin homolog)
- PTER (phosphotriesterase related)
- PTGS2 (prostaglandin-endoperoxide synthase 2)
- RB1 (RB transcriptional corepressor 1)
- REN (renin)
- RHO (rhodopsin)
- RTN4 (reticulon 4)
- SOX10 (SRY-box transcription factor 10)
- SOX17 (SRY-box transcription factor 17)
- SOX2 (SRY-box transcription factor 2)
- SOX9 (SRY-box transcription factor 9)
- SRC (SRC proto-oncogene, non-receptor tyrosine kinase)
- SRI (sorcin)
- STS (steroid sulfatase)
- TCF12 (transcription factor 12)
- TERT (telomerase reverse transcriptase)
- TF (transferrin)
- TG (thyroglobulin)
- TNF (tumor necrosis factor)
- TOP2A (DNA topoisomerase II alpha)
- TP53 (tumor protein p53)
- TP73 (tumor protein p73)
- TTR (transthyretin)
- VEGFA (vascular endothelial growth factor A)
